# lung development

Organism: Rattus norvegicus
Source: Gene Ontology annotations
Aspect: biological process
Evidence codes: IBA biological aspect of ancestor; IDA direct assay; IEA electronic annotation; IEP expression pattern; IMP mutant phenotype; ISO sequence orthology; ISS sequence or structural similarity; NAS non-traceable author statement; TAS traceable author statement

The process whose specific outcome is the progression of the lung over time, from its formation to the mature structure. In all air-breathing vertebrates the lungs are developed from the ventral wall of the oesophagus as a pouch which divides into two sacs. In amphibians and many reptiles the lungs retain very nearly this primitive sac-like character, but in the higher forms the connection with the esophagus becomes elongated into the windpipe and the inner walls of the sacs become more and more divided, until, in the mammals, the air spaces become minutely divided into tubes ending in small air cells, in the walls of which the blood circulates in a fine network of capillaries. In mammals the lungs are more or less divided into lobes, and each lung occupies a separate cavity in the thorax.

Genes annotated directly (56):
- Aard (alanine and arginine rich domain containing protein): involved in, IEP PMID:11997109
- Tmbim6 (transmembrane BAX inhibitor motif containing 6): involved in, IEP PMID:10198159
- Ptn (pleiotrophin): involved in, IEP PMID:2270483
- Eif4ebp1 (eukaryotic translation initiation factor 4E binding protein 1): involved in, IEP PMID:18952566
- Abca3 (ATP binding cassette subfamily A member 3): involved in, ISS; IEA; ISO
- Hif1a (hypoxia inducible factor 1 subunit alpha): involved in, IEP PMID:9398602; IEA
- Nkx2-1 (NK2 homeobox 1): acts upstream of or within, ISO | involved in, ISO
- Mme (membrane metallo-endopeptidase): involved in, IEP PMID:1547865
- Ccn2 (cellular communication network factor 2): acts upstream of or within, ISO | involved in, IEP PMID:19361631
- Fbn1 (fibrillin 1): acts upstream of or within, ISO | involved in, IEA; ISO
- Bloc1s6 (biogenesis of lysosomal organelles complex 1 subunit 6): involved in, IEA
- Eif4e (eukaryotic translation initiation factor 4E): involved in, IEP PMID:18952566
- Asz1 (ankyrin repeat, SAM and basic leucine zipper domain containing 1): involved in, IEP PMID:1377452
- Hmgcs2 (3-hydroxy-3-methylglutaryl-CoA synthase 2): involved in, IEP PMID:7911291
- Hnrnpk (heterogeneous nuclear ribonucleoprotein K): involved in, IEP PMID:16488668
- Tgfb2 (transforming growth factor, beta 2): involved in, TAS PMID:7852342
- Mgp (matrix Gla protein): involved in, IMP PMID:15136295
- Fstl3 (follistatin like 3): involved in, IEP PMID:14692692
- Lama1 (laminin subunit alpha 1): involved in, IEA
- Egfr (epidermal growth factor receptor): involved in, IEP PMID:20118217
- Thra (thyroid hormone receptor alpha): involved in, IEP PMID:17496154
- Ager (advanced glycosylation end product-specific receptor): involved in, IEP PMID:17343756
- Wnt2 (Wnt family member 2): involved in, IEP PMID:1377452
- Eif4g1 (eukaryotic translation initiation factor 4 gamma 1): involved in, IEP PMID:15388509
- Arg2 (arginase 2): involved in, IEP PMID:18192591
- Rida (reactive intermediate imine deaminase A): involved in, IEP PMID:12798936
- Fgf7 (fibroblast growth factor 7): involved in, IMP PMID:11316745; IBA
- Casp1 (caspase 1): involved in, IEP PMID:12396474
- Crispld2 (cysteine-rich secretory protein LCCL domain containing 2): involved in, IEP PMID:10362728
- Sparc (secreted protein acidic and cysteine rich): involved in, IMP PMID:7654384
- Lhx3 (LIM homeobox 3): involved in, IEP PMID:16798779
- Bag6 (BAG cochaperone 6): involved in, ISS; ISO
- Phex (phosphate regulating endopeptidase X-linked): involved in, IEP PMID:11064151
- Bmpr2 (bone morphogenetic protein receptor type 2): involved in, IEA
- Chi3l1 (chitinase 3 like 1): involved in, ISS; ISO
- Tgfb1 (transforming growth factor, beta 1): involved in, TAS PMID:7852342
- Foxf1 (forkhead box F1): acts upstream of or within, ISO | involved in, IEA; ISO
- Hnrnpa1 (heterogeneous nuclear ribonucleoprotein A1): involved in, IEP PMID:9457472
- Cebpa (CCAAT/enhancer binding protein alpha): involved in, ISS
- Srebf1 (sterol regulatory element binding transcription factor 1): involved in, IEP PMID:12896875
- Cftr (CF transmembrane conductance regulator): involved in, IMP PMID:15694001
- Hnrnpa2b1 (heterogeneous nuclear ribonucleoprotein A2/B1): involved in, IEP PMID:9761751
- Tgfb3 (transforming growth factor, beta 3): involved in, NAS PMID:7852342
- Nr3c1 (nuclear receptor subfamily 3, group C, member 1): involved in, IEP PMID:16371448
- Pde4d (phosphodiesterase 4D): involved in, IEP PMID:20652950
- Il18 (interleukin 18): involved in, IEP PMID:18952566
- Asah1 (N-acylsphingosine amidohydrolase 1): involved in, IDA PMID:9160843
- Epas1 (endothelial PAS domain protein 1): acts upstream of or within, ISO | involved in, IEP PMID:9398602; IBA; IEA
- Arg1 (arginase 1): involved in, IEP PMID:18192591
- Tgfbr1 (transforming growth factor, beta receptor 1): involved in, IEP PMID:10835329
- Cp (ceruloplasmin): involved in, IEP PMID:2332446
- Tgfbr2 (transforming growth factor, beta receptor 2): acts upstream of or within, ISO | involved in, IEP PMID:7573476; IEA
- Shh (sonic hedgehog signaling molecule): acts upstream of or within, ISO | involved in, ISS
- Ace (angiotensin I converting enzyme): involved in, IEP PMID:7977726
- Pdpn (podoplanin): acts upstream of or within, ISO | involved in, IEP PMID:8652186; ISS
- Clcn2 (chloride voltage-gated channel 2): involved in, IMP PMID:14711803

Genes annotated directly: acts upstream of or within, ISO (90):
- Acvr2b (activin A receptor type 2B)
- Ada (adenosine deaminase)
- Adamts2 (ADAM metallopeptidase with thrombospondin type 1 motif, 2)
- Aldh1a2 (aldehyde dehydrogenase 1 family, member A2)
- Anxa2 (annexin A2)
- Ap3b1 (adaptor related protein complex 3 subunit beta 1)
- Bmp4 (bone morphogenetic protein 4)
- Bmpr1a (bone morphogenetic protein receptor type 1A)
- Ccbe1 (collagen and calcium binding EGF domains 1)
- Col6a1 (collagen type VI alpha 1 chain)
- Crh (corticotropin releasing hormone)
- Ctnnb1 (catenin beta 1)
- Cux1 (cut-like homeobox 1)
- Cyp1a2 (cytochrome P450, family 1, subfamily a, polypeptide 2)
- Dhcr7 (7-dehydrocholesterol reductase)
- Dicer1 (dicer 1 ribonuclease III)
- Dnaaf3 (dynein, axonemal, assembly factor 3)
- Elk1 (ETS transcription factor ELK1)
- Ep300 (EP300 lysine acetyltransferase)
- Eva1a (eva-1 homolog A, regulator of programmed cell death)
- Fbxw7 (F-box and WD repeat domain containing 7)
- Fgf1 (fibroblast growth factor 1)
- Fgf10 (fibroblast growth factor 10)
- Fgf18 (fibroblast growth factor 18)
- Fgf2 (fibroblast growth factor 2)
- Fgf8 (fibroblast growth factor 8)
- Fgf9 (fibroblast growth factor 9)
- Fgfr1 (Fibroblast growth factor receptor 1)
- Fgfr2 (fibroblast growth factor receptor 2)
- Fgfr4 (fibroblast growth factor receptor 4)
- Flvcr2 (FLVCR choline and putative heme transporter 2)
- Fosl2 (FOS like 2, AP-1 transcription factor subunit)
- Foxa1 (forkhead box A1)
- Foxa2 (forkhead box A2)
- Foxp1 (forkhead box P1)
- Foxp2 (forkhead box P2)
- Gpc3 (glypican 3)
- Heg1 (heart development protein with EGF-like domains 1)
- Hes1 (hes family bHLH transcription factor 1)
- Hikeshi (heat shock protein nuclear import factor hikeshi)
- Hmgb1 (high mobility group box 1)
- Hoxa5 (homeo box A5)
- Hps1 (HPS1, biogenesis of lysosomal organelles complex 3 subunit 1)
- Hsd11b1 (hydroxysteroid 11-beta dehydrogenase 1)
- Ift25 (intraflagellar transport 25)
- Ift88 (intraflagellar transport 88)
- Igf1 (insulin-like growth factor 1)
- Jmjd6 (jumonji domain containing 6, arginine demethylase and lysine hydroxylase)
- Kdr (kinase insert domain receptor)
- Lif (LIF, interleukin 6 family cytokine)
- Lipa (lipase A, lysosomal acid type)
- Lox (lysyl oxidase)
- Mir106a (microRNA 106a)
- Mir17 (microRNA 17)
- Mir18a (microRNA 18a)
- Mir19a (microRNA 19a)
- Mir19b1 (microRNA 19b-1)
- Mir19b2 (microRNA 19b-2)
- Mir20a (microRNA 20a)
- Mir92a1 (microRNA 92a-1)
- Mir92a2 (microRNA 92a-2)
- Mmp14 (matrix metallopeptidase 14)
- Mosmo (modulator of smoothened)
- Muc19 (mucin 19, oligomeric)
- Mycn (MYCN proto-oncogene, bHLH transcription factor)
- Nfib (nuclear factor I/B)
- Nkx2-8 (NK2 homeobox 8)
- Nodal (nodal growth differentiation factor)
- Nos3 (nitric oxide synthase 3)
- Notch1 (notch receptor 1)
- Odad4 (outer dynein arm docking complex subunit 4)
- Pdgfra (platelet derived growth factor receptor alpha)
- Pitx2 (paired-like homeodomain 2)
- Ppp1ca (protein phosphatase 1 catalytic subunit alpha)
- Rab3a (RAB3A, member RAS oncogene family)
- Sim2 (SIM bHLH transcription factor 2)
- Smad2 (SMAD family member 2)
- Smpd3 (sphingomyelin phosphodiesterase 3)
- Sp1 (Sp1 transcription factor)
- Sp3 (Sp3 transcription factor)
- Spry2 (sprouty RTK signaling antagonist 2)
- Stk40 (serine/threonine kinase 40)
- Tab1 (TGF-beta activated kinase 1/MAP3K7 binding protein 1)
- Tbx4 (T-box transcription factor 4)
- Tbx5 (T-box transcription factor 5)
- Timeless (timeless circadian regulator)
- Tmtc3 (transmembrane O-mannosyltransferase targeting cadherins 3)
- Wnt5a (Wnt family member 5A)
- Wnt7b (Wnt family member 7B)
- Zfpm2 (zinc finger protein, multitype 2)

Genes annotated directly: involved in, IEA; ISO (4):
Prox1, Ccdc40, Nphp3, Ccdc39

Genes annotated directly: involved in, ISO (10):
- Itga3 (integrin subunit alpha 3)
- Ywhaz (tyrosine 3-monooxygenase/tryptophan 5-monooxygenase activation protein, zeta)
- Dnaaf1 (dynein, axonemal, assembly factor 1)
- Stra6 (signaling receptor and transporter of retinol STRA6)
- Zic3 (Zic family zinc finger 3)
- Col3a1 (collagen type III alpha 1 chain)
- Rbp4 (retinol binding protein 4)
- Loxl3 (lysyl oxidase-like 3)
- Slc23a1 (solute carrier family 23 member 1)
- Tshz3 (teashirt zinc finger homeobox 3)

Genes annotated directly: acts upstream of or within, ISO | involved in, IEA (5):
Gli1 Lama5 Gli3 Gli2 Vegfa

Further genes annotated to more specific terms (110):
- Dppa2 (developmental pluripotency-associated 2)
- Fgfr3 (fibroblast growth factor receptor 3)
- Ncor2 (nuclear receptor co-repressor 2)
- Errfi1 (ERBB receptor feedback inhibitor 1)
- Igfbp5 (insulin-like growth factor binding protein 5)
- Esrp1 (epithelial splicing regulatory protein 1)
- Dlg5 (discs large MAGUK scaffold protein 5)
- Gata4 (GATA binding protein 4)
- Mapk1 (mitogen activated protein kinase 1)
- Rcn3 (reticulocalbin 3)
- Mmp12 (matrix metallopeptidase 12)
- Asxl1 (ASXL transcriptional regulator 1)
- Pthlh (parathyroid hormone-like hormone)
- Mapk3 (mitogen activated protein kinase 3)
- Pkd1 (polycystin 1, transient receptor potential channel interacting)
- Ctsz (cathepsin Z)
- Rpl13a (ribosomal protein L13A)
- Myocd (myocardin)
- Itgb6 (integrin subunit beta 6)
- Spry1 (sprouty RTK signaling antagonist 1)
- Lta4h (leukotriene A4 hydrolase)
- Yap1 (Yes1 associated transcriptional regulator)
- Cmtm6 (CKLF-like MARVEL transmembrane domain containing 6)
- Atxn1 (ataxin 1)
- Hipk2 (homeodomain interacting protein kinase 2)
- Atp7a (ATPase copper transporting alpha)
- Hs6st1 (heparan sulfate 6-O-sulfotransferase 1)
- Mecp2 (methyl CpG binding protein 2)
- Esrp2 (epithelial splicing regulatory protein 2)
- Abca12 (ATP binding cassette subfamily A member 12)
- Adamtsl2 (ADAMTS-like 2)
- Gata6 (GATA binding protein 6)
- Foxj1 (forkhead box J1)
- Ptges3 (prostaglandin E synthase 3)
- Dppa4 (developmental pluripotency associated 4)
- Map2k2 (mitogen activated protein kinase kinase 2)
- Edn2 (endothelin 2)
- Rc3h2 (ring finger and CCCH-type domains 2)
- Ptk7 (protein tyrosine kinase 7)
- Ggcx (gamma-glutamyl carboxylase)
- Wfdc2 (WAP four-disulfide core domain 2)
- Slc7a11 (solute carrier family 7 member 11)
- Foxp4 (forkhead box P4)
- Nog (noggin)
- Dspp (dentin sialophosphoprotein)
- Gh1 (growth hormone 1)
- Hhip (Hedgehog-interacting protein)
- Tmem67 (transmembrane protein 67)
- Tmem38b (transmembrane protein 38B)
- Tnc (tenascin C)
- Pgr (progesterone receptor)
- Tbx2 (T-box transcription factor 2)
- Slfn4 (schlafen family member 4)
- Hmga1 (high mobility group AT-hook 1)
- Tnrc6c (trinucleotide repeat containing adaptor 6C)
- Hmga2 (high mobility group AT-hook 2)
- Ltbp3 (latent transforming growth factor beta binding protein 3)
- Id1 (inhibitor of DNA binding 1)
- Dag1 (dystroglycan 1)
- Hhex (hematopoietically expressed homeobox)
- Grhl2 (grainyhead-like transcription factor 2)
- Bmp2 (bone morphogenetic protein 2)
- Tcf21 (transcription factor 21)
- Cic (capicua transcriptional repressor)
- Celsr1 (cadherin, EGF LAG seven-pass G-type receptor 1)
- Cfc1 (cryptic, EGF-CFC family member 1)
- Vangl2 (VANGL planar cell polarity protein 2)
- Pdgfa (platelet derived growth factor subunit A)
- Thrb (thyroid hormone receptor beta)
- Aimp2 (aminoacyl tRNA synthetase complex-interacting multifunctional protein 2)
- Man2a1 (mannosidase, alpha, class 2A, member 1)
- Sav1 (salvador family WW domain containing protein 1)
- Rdh10 (retinol dehydrogenase 10)
- Hopx (HOP homeobox)
- Man1a2 (mannosidase, alpha, class 1A, member 2)
- Klf2 (KLF transcription factor 2)
- Sox2 (SRY-box transcription factor 2)
- Agr2 (anterior gradient 2, protein disulphide isomerase family member)
- Pkdcc (protein kinase domain containing, cytoplasmic)
- Rspo2 (R-spondin 2)
- Sox11 (SRY-box transcription factor 11)
- Ext1 (exostosin glycosyltransferase 1)
- Atxn1l (ataxin 1 like)
- Plod3 (procollagen-lysine, 2-oxoglutarate 5-dioxygenase 3)
- Selenon (selenoprotein N)
- Spdef (SAM pointed domain containing ets transcription factor)
- Fndc3b (fibronectin type III domain containing 3B)
- Rbbp9 (RB binding protein 9, serine hydrolase)
- Phf14 (PHD finger protein 14)
- Sftpd (surfactant protein D)
- Wnt11 (Wnt family member 11)
- Fzd1 (frizzled class receptor 1)
- Tns3 (tensin 3)
- Dbn1 (drebrin 1)
- Rxfp1 (relaxin family peptide receptor 1)
- Ascl1 (achaete-scute family bHLH transcription factor 1)
- Map2k1 (mitogen activated protein kinase kinase 1)
- Rbpj (recombination signal binding protein for immunoglobulin kappa J region)
- Ctsh (cathepsin H)
- Nkiras2 (NFKB inhibitor interacting Ras-like 2)
- Pdgfrb (platelet derived growth factor receptor beta)
- Nkiras1 (NFKB inhibitor interacting Ras-like 1)
- Sox9 (SRY-box transcription factor 9)
- Psen2 (presenilin 2)
- Creb1 (cAMP responsive element binding protein 1)
- Kras (KRAS proto-oncogene, GTPase)
- Srf (serum response factor)
- Mapk8ip3 (mitogen-activated protein kinase 8 interacting protein 3)
- Cldn18 (claudin 18)
- Flt4 (Fms related receptor tyrosine kinase 4)

Identifier: GO:0030324
Parent terms: is a animal organ development; part of respiratory tube development; part of respiratory system development
Child terms with annotated genes: lung alveolus development (74); lung morphogenesis (64); lung vasculature development (13); lung connective tissue development (2); lung epithelium development (46); lung pattern specification process (1); bronchiole development (4); lung growth (8); right lung development (2); left lung development (4); lung lobe development (9); lung cell differentiation (32); lung-associated mesenchyme development (11); mesenchymal cell differentiation involved in lung development (2); mesenchymal cell proliferation involved in lung development (4); lung smooth muscle development (2)
